Relations of Homo sapiens TAF15 in MSigDB transcription factor motif sets, through Pathway Commons

TAF15 has its expression controlled by BACH2; CUX1; FOXA1; JUN; MAZ; NFIL3; NKX2-1; PAX5; PCBP1; SP1; TCF3; YY1.